# Basolateral cytoplasm

Organism: Homo sapiens
Source: Enrichr library Jensen COMPARTMENTS
Set type: proteins located in a subcellular compartment
Resource: http://compartments.jensenlab.org/

Genes (17):
ACP5, AP1S1, AQP5, AQP6, CTSC, CTSK, EEA1, FCGRT, M6PR, NTSR1, PACSIN2, PIGA, PIGR, RAB11A, SLC4A9, SPP1, TF
